# carnosine synthase activity

Organism: Homo sapiens
Source: Gene Ontology annotations
Aspect: molecular function
Evidence codes: IBA biological aspect of ancestor; IDA direct assay; IEA electronic annotation; TAS traceable author statement

Catalysis of the reaction: beta-alanine + L-histidine + ATP = carnosine + ADP + phosphate + H+.

Genes annotated directly (1):
- CARNS1 (carnosine synthase 1): enables, IDA PMID:20097752; IDA PMID:24891507; TAS; IEA; 1 more

Identifier: GO:0047730
Parent terms: is a acid-amino acid ligase activity
